# ZNF655 (zinc finger protein 655)

Organism: Homo sapiens
Source: ChEA3 tissue library, lung
Content: genes co-expressed with the factor in samples of this tissue

Co-expressed genes (300):
DMTF1, NKTR, ALG13, N4BP2L2, HNRNPH1, CCNT2, ANKRD36, VPS13C, CHD2, KANSL1, FNBP4, NFAT5, CEP95, ABCA5, MDM4, ANKRD10, YTHDC2, PHYKPL, TRIM52, OGA, LRRC37A2, OGT, SPDYE16, CLK1, SEC31B,
RAB11FIP1P1, SREK1, TMEM161B, NPIPB4, ATM, RALGAPA1P1, MON2, SMG1P3, AP000769.1, RNF213, VPS36, ATG2B, SMG1, VPS13A, NPIPB5, PDE7A, SMG1P5, KMT2C, RNF19A, ENOSF1, BTAF1, ZMAT1, SMG1P1, SYNE2, GPCPD1,
PSMD10P1, RRN3P1, GOLGA8B, BRWD1, RNPC3, ZNF75D, TIA1, TXLNGY, RCOR3, RP11-619A10.1, BIRC6, ITSN2, CENATAC, ANKHD1, SPG11, AHSA2P, DNHD1, JMJD1C, STAG3L5P, EZH1, LRRC37A4P, RP11-274B21.1, VMP1, CFLAR, HERC2P2,
TENT2, TAS2R30, ZNF207, ZNF780B, MYSM1, CPLANE1, DENND11, HECTD4, BMS1P1, DGLUCY, BAZ2B, RC3H1, GCC2, HEATR5B, RASA2, RSRP1, RBM26, TAS2R19, NPIPB3, ANKRD12, GSAP, RBM25, CHD9, MLLT10, AC018463.4,
TRA2A, UBR2, SENP6, SETX, NAIP, ATOSA, ATAD2B, RPL6P7, MZF1, TAS2R18P, UBN2, FAM13B, HERC2P9, ARID1B, BLTP1, BRD10, EPC1, PTBP2, HERC1, GPR52, PLEKHM1P1, ERCC6L2, RP11-437B10.1, DOP1A, KDM4C,
SNX13, CICP14, AKAP9, DNAJB14, CENPC, WSB1, RP11-188C12.2, ATXN7, ZBTB40, AC004022.8, USP34, SPATA31G1, DMXL1, ZMYM6, ZDHHC17, ANAPC4, WDR27, AP000347.2, NOD1, DNAAF9, FNIP1, DDX18P5, TAS2R50, RP11-347C12.1, POLI,
REV1, ZNF33A, DDX17, PCNX1, TYRO3P, PAXBP1, RP11-367O10.1, LNPEP, RP11-274J7.3, MKLN1, SECISBP2, RP11-470B22.1, TAS2R63P, DMXL2, CTD-2146O16.1, NBPF12, ZNF641, NLRC5, RP11-1264N5.1, RBM33, SMG1P4, NR2C2, VPS13B, LARP4B, TAS2R20,
NDUFS5P1, SF3A3P1, USP9Y, CREBZF, BRAF, TTC14, NDUFB4P2, MTUS1, CCDC66, SRSF11, LUC7L3, LRRTM2, RPL3P6, CCDC57, PRDM2, ZNF514, UTY, SUPT20H, MYO15B, OFD1, TRANK1, NPIPB9, RP11-767L7.1, CDK13, ZNF407,
TRMT13, PIKFYVE, EIF4EP1, KDM5D, TAS2R46, CASD1, SCAPER, OR13H1, POLR2J3, PHF20L1, XRN1, AADACP1, ZMYM2, TRPM7, INPP4A, SYNRG, SFSWAP, SPATA13, NBEA, INO80D, ZNF248, ZNF236, DST, RBL2, GPRIN3,
PCM1, PILRB, PHF11, AKAP13, ZBTB1, SCAF11, GPRASP1, ANGEL2, SLCO1C1, KCTD9P1, CNTRL, CELF2, RSRC2, TAS2R3, RAPGEF6, RP11-631M21.7, EVL, MYCBP2, NBPF22P, PHC3, DDX3P1, HELZ, PPWD1, YTHDC1, ZNF276,
ANKRD36B, TUT4, RBM5, RP5-1049G16.4, CDY5P, CDY9P, NCOA2, MAN2C1, AFF1, ZNF75BP, ADAMTS10, ZFC3H1, KRIT1, OR13K1P, ZNF442, PARP14, ZNF266, ZNF195, LENG8, ORMDL1, ATRX, GPR22, NOTCH2NLA, NBPF19, GPR135,
AC159540.14, ERAP1, CPEB2, GPATCH2L, DENND3, ETNK1, SMAD2, MAPK6P3, GABRE, RBMS1, SSH2, SDHAP2, ZZEF1, DIP2C-AS1, FBXO38, KANSL1L, CLUHP3, SENP7, ZNF782, MTMR10, SCAND3P1, FBXW7, RPL12P20, ZNF451, BTN3A1
